Organism: Homo sapiens
Source: Harmonizome dataset HMDB Metabolites of Enzymes
Set type: metabolite
Association: protein-metabolite associations by manual literature curation
Measurement: association by literature curation

Genes (21):
ATP2C1 ATP5F1D CYP2A6 CYP2B6 CYP2C9 CYP2D6 CYP2E1 CYP3A4 GABRA1 GLRA1 GNG2 GRIN2A GRIN3A GRIN3B KCNJ3 KCNJ6 KCNK3 KCNMA1 KCNN4 NPSR1 RHO

Gene set: Trifluoroacetic acid
A monocarboxylic acid that is the trifluoro derivative of acetic acid. (Chemical Entities of Biological Interest Ontology, CHEBI_45892)
Link: http://www.hmdb.ca/metabolites/HMDB14118
